Organism: Sus scrofa
Source: Gene Ontology annotations
Aspect: biological process
Evidence codes: IEA electronic annotation; ISS sequence or structural similarity

Genes annotated directly (2):
- ITGB1 (integrin subunit beta 1): involved in, ISS
- MYOD1: involved in, ISS; ISS PMID:12037571

Genes annotated directly: involved in, IEA (5):
- HINFP (histone H4 transcription factor)
- PLEKHM3 (pleckstrin homology domain containing M3)
- MAML1 (mastermind like transcriptional coactivator 1)
- MAPK12 (mitogen-activated protein kinase 12)
- RB1 (RB transcriptional corepressor 1)

Further genes annotated to more specific terms (9):
SRF MYOCD MEGF10 F1RTW1 EPAS1 NOTCH1 SDC1 TCF7L2 GREM1

GO term: myoblast differentiation
The process in which a relatively unspecialized cell acquires specialized features of a myoblast. A myoblast is a mononucleate cell type that, by fusion with other myoblasts, gives rise to the myotubes that eventually develop into striated muscle fibers.
Identifier: GO:0045445
Synonyms: myoblast cell differentiation
Parent terms: is a cell differentiation; part of muscle structure development
Child terms with annotated genes: myoblast fate commitment (3); myoblast development (2); cardiac muscle cell myoblast differentiation (5)
